Organism: Bos taurus
Source: Gene Ontology annotations
Aspect: biological process
Evidence codes: IBA biological aspect of ancestor; IEA electronic annotation; ISS sequence or structural similarity

Genes annotated directly (6):
- CIMAP3 (ciliary microtubule associated protein 3): involved in, ISS; IBA
- ERMN (ermin): involved in, IBA; IEA
- LOC617486 (chromosome 3 open reading frame, human C1orf88-like): involved in, IBA
- LRRK2 (leucine rich repeat kinase 2): involved in, IBA
- MACF1 (microtubule actin crosslinking factor 1): involved in, IEA
- SEMA4D (semaphorin 4D): involved in, IEA

Further genes annotated to more specific terms (287):
FYN, PLXNB2, NGEF, RAB21, NEDD4, MSTN, USH1C, VIL1, NEU4, ABITRAM, LIMK2, STK26, PLXNB3, CSF2, WRAP73, CNTF, RAB11B, PTK6, NEDD4L, CSMD3, NTNG1, ARHGAP35, PALM, KIF26A, PLEKHM1,
ARHGAP44, ATG5, DIP2B, ALKAL2, PPP1R16B, TESK1, HECW2, DEF8, GRN, VPS35, NTRK1, MAP2, SEPTIN9, AKT1, NDEL1, SRCIN1, GDI1, RAB11A, HCK, KCTD17, CORO1B, GAK, PLEK2, PTPRS, FAT3,
ODF2L, NOVA2, ZMYND10, CAMK1, SPOCK1, SHOX2, ARF4, YAP1, GDI2, CAMK2G, A0AAF6ZDH4, MAPK15, ATOH7, MARK1, WASF2, ATP8B1, NEFL, ABL2, RAPGEF2, DSCAM, APOE, ABHD17B, IFT140, EP300, ADGRB3,
YTHDF1, TRPM2, SNAPIN, PRKCD, F2RL1, ZNF365, CDK5, JUP, TSLIG3A, TAPT1, SEMA7A, NDNF, PAK2, CAMK2B, EPHA4, PIK3CA, TSKU, SRC, FUZ, EVL, HRG, TWF1, ALK, ANKRD27, LPAR1,
PLCE1, LRRC4C, FMR1, KANK1, MYO10, CAMK1D, SCARF1, ZFYVE27, RAPGEF6, CAMSAP2, PLA2G3, IFT88, MYO3B, PODXL, KCTD10, MGARP, EPHA7, KIF21A, CDC42EP1, FAM110C, NCKIPSD, EPS8L3, CDH2, PTN, SARM1,
CAPRIN1, MAP3K13, ENTR1, PAFAH1B1, SNX3, HECW1, FNBP1L, ODF2, CDC42, ACTR3, PPP1R35, CBFA2T2, VIM, MYO3A, LRP4, SETX, BMP7, CNTROB, MIEN1, RTN4, RTN4IP1, DCDC2, WNT5A, PSEN1, RREB1,
GSK3A, SPRY2, MARCHF7, WDR44, CUL3, CDC42EP5, DHX36, EFNB3, CRMP1, PRKCI, GORASP1, LYN, ACTR2, MYLIP, STYXL1, THY1, CUX2, RAP1A, DMTN, DAB2IP, PLS1, TUBB2B, MARK2, GPM6A, TWF2,
CDC42EP4, RTN4RL1, NCKAP1, CDC42EP2, SYNE2, CDK5R1, TREM2, RAP2A, TMEM216, EPHA3, CAPRIN2, HRAS, FKBP1B, SEPTIN7, MT3, DOCK11, FER, PLXNB1, ARPIN, PAK3, PRKD1, MYO9A, HOMER1, NTRK2, EFNA1,
NRP1, BMP5, RAC2, WAS, MOV10, FUT9, WNT1, DGKG, RAC1, SDC2, FKBP4, PLXND1, ODAD3, CROCC, OBSL1, LUZP1, SEZ6, EFHC2, SIPA1L1, SH3YL1, NTNG2, CDKL3, DYNC2LI1, MCIDAS, CHN1,
CIB1, PACSIN1, CEP120, EFNB2, CUL7, PAK1, ISLR, LRRC7, MAG, CD44, TNIK, STK24, CYLD, MPHOSPH9, RABL3, FBXW8, PTK2B, EFNA5, TBR1, POU4F2, KIAA0319, RAB40B, SEMA3G, ARF6, LZTS1,
RAPGEF1, INPP5F, CCP110, RABEP2, KIF9, BAG5, BMPR2, AVIL, GSK3B, SLIT2, NCS1, RELN, SAXO1, FIGNL2, EPS8L2, MEGF8, CCDC88A, SLITRK1, ATG3, ARPC2, PLXNA3, RETREG3, ISLR2, SS18L1, CDK10,
IL5, MAP6, CYFIP1, COBL, PROM2, ZNF296, PFN2, LIMA1, RIPOR2, TRIM32, CEP135, IFT20

GO term: regulation of cell projection organization
Any process that modulates the frequency, rate or extent of a process involved in the formation, arrangement of constituent parts, or disassembly of cell projections.
Identifier: GO:0031344
Synonyms: regulation of cell projection organisation
Parent terms: is a regulation of cellular component organization
Regulates: regulates cell projection organization
Child terms with annotated genes: negative regulation of cell projection organization (61); positive regulation of cell projection organization (147); regulation of cell projection assembly (118); regulation of plasma membrane bounded cell projection organization (284); regulation of neuron projection arborization (6)
